Organism: Homo sapiens
Source: miEAA, NPInter mature

microRNAs (5):
hsa-miR-146a-3p hsa-miR-146b-3p hsa-miR-217-5p hsa-miR-6807-3p hsa-miR-7153-5p

microRNA set: ATP5J2-PTCD1
